# negative regulation of metalloendopeptidase activity (GO:1904684)

Organism: Drosophila melanogaster
Source: FlyEnrichr library GO Biological Process GeneRIF Predicted zscore
Set type: genes predicted for the term from their co-expression with genes already linked to it

Genes (75):
net, sas, smo, Ac78C, robo2, mav, spo, ptc, bou, Hus1-like, kuk, sinu, ci, Doc1, 18w, trn, Su(H), Gli, fz2, exd, fj, ogre, uif, zip, danr,
upd1, kni, Tollo, hpo, Doc3, Utx, Cep135, tld, O-fut1, nkd, Dlish, crb, salm, ed, aph-1, Hel25E, trbl, brk, wls, Doc2, Egfr, Drice, sano, bowl, ft,
gammaTub23C, alpha-Cat, Dcp-1, odd, Su(var)3-9, grh, Grip75, dan, wg, mth, Eogt, noc, ec, HnRNP-K, Septin5, CtBP, hth, Lac, heph, HDAC1, halo, shg, sca, Inx2, Inx3
